Organism: Sus scrofa
Source: Gene Ontology annotations
Aspect: biological process
Evidence codes: IEA electronic annotation

Genes annotated directly (3):
- EDEM1 (ER degradation enhancing alpha-mannosidase like protein 1): involved in, IEA
- EDEM2 (ER degradation enhancing alpha-mannosidase like protein 2): involved in, IEA
- EDEM3 (ER degradation enhancing alpha-mannosidase like protein 3): involved in, IEA

GO term: endoplasmic reticulum mannose trimming
Any protein alpha-1,2-demannosylation that takes place in the endoplasmic reticulum quality control compartment (ERQC).
Identifier: GO:1904380
Synonyms: ER mannose trimming; ER protein alpha-1,2-demannosylation; protein alpha-1,2-demannosylation in endoplasmic reticulum; protein alpha-1,2-demannosylation in endoplasmic reticulum quality control compartment; protein alpha-1,2-demannosylation in ER; protein alpha-1,2-demannosylation in ER quality control compartment
Parent terms: is a protein alpha-1,2-demannosylation
